Organism: Homo sapiens
Source: Enrichr library lncHUB lncRNA Co-Expression
Set type: genes whose expression correlates most with the named gene across public RNA-seq samples
Resource: https://amp.pharm.mssm.edu/lnchub/

Genes (100):
- AGPAT1 (1-acylglycerol-3-phosphate O-acyltransferase 1)
- ANKRD53 (ankyrin repeat domain 53)
- APH1B (aph-1B gamma-secretase subunit)
- ARMCX1 (armadillo repeat containing X-linked 1)
- ARMCX2 (armadillo repeat containing X-linked 2)
- BBS1 (Bardet-Biedl syndrome 1)
- BBS5 (Bardet-Biedl syndrome 5)
- BEX3 (brain expressed X-linked 3)
- BEX4 (brain expressed X-linked 4)
- BRD8 (bromodomain containing 8)
- C1GALT1C1L (C1GALT1 specific chaperone 1 like)
- C2orf42 (chromosome 2 open reading frame 42)
- CCDC121 (coiled-coil domain containing 121)
- CCDC27 (coiled-coil domain containing 27)
- CCDC8 (coiled-coil domain containing 8 subunit of 3M complex)
- CDK20 (cyclin dependent kinase 20)
- CHST10 (carbohydrate sulfotransferase 10)
- DCP1B (decapping mRNA 1B)
- DIPK1B (divergent protein kinase domain 1B)
- DPF2 (double PHD fingers 2)
- FAM171A2 (family with sequence similarity 171 member A2)
- FAM218A (family with sequence similarity 218 member A)
- FAM86B2 (family with sequence similarity 86 member B2)
- FAM90A26 (family with sequence similarity 90 member A26)
- FBXO21 (F-box protein 21)
- FBXW8 (F-box and WD repeat domain containing 8)
- FUZ (fuzzy planar cell polarity protein)
- GPR27 (G protein-coupled receptor 27)
- IFT22 (intraflagellar transport 22)
- IFT46 (intraflagellar transport 46)
- IFT70A (intraflagellar transport 70A)
- IFT70B (intraflagellar transport 70B)
- ING4 (inhibitor of growth family member 4)
- INO80B-WBP1 (INO80B-WBP1 readthrough (NMD candidate))
- KAT14 (lysine acetyltransferase 14)
- KBTBD4 (kelch repeat and BTB domain containing 4)
- KDM4D (lysine demethylase 4D)
- LCMT2 (leucine carboxyl methyltransferase 2)
- LDB1 (LIM domain binding 1)
- LDOC1 (LDOC1 regulator of NFKB signaling)
- LMAN2L (lectin, mannose binding 2 like)
- LNP1 (leukemia NUP98 fusion partner 1)
- LRRC27 (leucine rich repeat containing 27)
- MEPCE (methylphosphate capping enzyme)
- MORN4 (MORN repeat containing 4)
- NCOA5 (nuclear receptor coactivator 5)
- NRSN2 (neurensin 2)
- OBSL1 (obscurin like cytoskeletal adaptor 1)
- OSGEPL1 (O-sialoglycoprotein endopeptidase like 1)
- PATZ1 (POZ/BTB and AT hook containing zinc finger 1)
- PCIF1 (phosphorylated CTD interacting factor 1)
- PNMA3 (PNMA family member 3)
- POLL (DNA polymerase lambda)
- PRDM11 (PR/SET domain 11)
- PRR3 (proline rich 3)
- PRRT3 (proline rich transmembrane protein 3)
- RBM43 (RNA binding motif protein 43)
- RETREG2 (reticulophagy regulator family member 2)
- RPL37A (ribosomal protein L37a)
- SMYD5 (SMYD family member 5)
- SNHG32 (small nucleolar RNA host gene 32)
- SOX12 (SRY-box transcription factor 12)
- ST13 (ST13 Hsp70 interacting protein)
- THAP8 (THAP domain containing 8)
- TRAM1L1 (translocation associated membrane protein 1 like 1)
- UNC119B (unc-119 lipid binding chaperone B)
- USP51 (ubiquitin specific peptidase 51)
- ZBED8 (zinc finger BED-type containing 8)
- ZBTB9 (zinc finger and BTB domain containing 9)
- ZC3H10 (zinc finger CCCH-type containing 10)
- ZFP2 (ZFP2 zinc finger protein)
- ZFP82 (ZFP82 zinc finger protein)
- ZKSCAN7 (zinc finger with KRAB and SCAN domains 7)
- ZMYM3 (zinc finger MYM-type containing 3)
- ZNF135 (zinc finger protein 135)
- ZNF14 (zinc finger protein 14)
- ZNF16 (zinc finger protein 16)
- ZNF174 (zinc finger protein 174)
- ZNF2 (zinc finger protein 2)
- ZNF285 (zinc finger protein 285)
- ZNF362 (zinc finger protein 362)
- ZNF391 (zinc finger protein 391)
- ZNF415 (zinc finger protein 415)
- ZNF418 (zinc finger protein 418)
- ZNF425 (zinc finger protein 425)
- ZNF454 (zinc finger protein 454)
- ZNF496 (zinc finger protein 496)
- ZNF512 (zinc finger protein 512)
- ZNF517 (zinc finger protein 517)
- ZNF568 (zinc finger protein 568)
- ZNF572 (zinc finger protein 572)
- ZNF599 (zinc finger protein 599)
- ZNF610 (zinc finger protein 610)
- ZNF627 (zinc finger protein 627)
- ZNF709 (zinc finger protein 709)
- ZNF835 (zinc finger protein 835)
- ZNF843 (zinc finger protein 843)
- ZNF853 (zinc finger protein 853)
- ZNF879 (zinc finger protein 879)
- ZSCAN26 (zinc finger and SCAN domain containing 26)

Gene set: LINC02572
